Disease: cerebral amyloid angiopathy
Species: Xenopus laevis
Database: Alliance of Genome Resources disease annotations
Description: An amyloidosis where amyloid protein progressively deposits in cerebral blood vessel walls with subsequent degenerative vascular changes that usually result in spontaneous cerebral hemorrhage, ischemic lesions and progressive dementia.
Identifier: DOID:9246
Synonyms: amyloid angiopathy; Amyloidosis - cerebral; cerebral amyloid angiopathies; congophilic angiopathies; Congophilic Angiopathy; Dutch hereditary cerebral amyloid angiopathy
Parent terms: is a cerebral arterial disease; is a inherited metabolic disorder; is a amyloidosis
Child terms with annotated genes: CST3-related cerebral amyloid angiopathy (1); APP-related cerebral amyloid angiopathy (2); ITM2B-related cerebral amyloid angiopathy 1 (1); ITM2B-related cerebral amyloid angiopathy 2 (1)
Evidence codes: IEA electronic annotation

Associated genes (7):
- aqp4.L (aquaporin 4 L homeolog): marker via orthology, IEA based on AQP4 (Hsa)
- app.S (amyloid beta precursor protein S homeolog): implicated via orthology, IEA based on APP (Hsa)
- aoc3.S (amine oxidase, copper containing 3 S homeolog): marker via orthology, IEA based on AOC3 (Hsa)
- app.L (amyloid beta precursor protein L homeolog): implicated via orthology, IEA based on APP (Hsa)
- itm2b.L (integral membrane protein 2B L homeolog): implicated via orthology, IEA based on ITM2B (Hsa)
- aqp4.S (aquaporin 4 S homeolog): marker via orthology, IEA based on AQP4 (Hsa)
- aoc3.L (amine oxidase, copper containing 3 L homeolog): marker via orthology, IEA based on AOC3 (Hsa)
